retinal metabolic process
Danio rerio, Gene Ontology annotations

The chemical reactions and pathways involving retinal, a compound that plays an important role in the visual process in most vertebrates. In the retina, retinal combines with opsins to form visual pigments. Retinal is one of the forms of vitamin A.

Identifier: GO:0042574
Synonyms: retinal metabolism; retinaldehyde metabolic process; retinaldehyde metabolism
Parent terms: is a retinoid metabolic process; is a aldehyde metabolic process; is a olefinic compound metabolic process
Aspect: biological process
Evidence codes: IBA biological aspect of ancestor; IMP mutant phenotype

Genes annotated directly (1):
- cyp26a1 (cytochrome P450 family 26 subfamily A member 1): acts upstream of or within, IMP PMID:17164423

Genes annotated directly: involved in, IBA (4):
- rpe65b (retinoid isomerohydrolase RPE65 b)
- rpe65c (retinoid isomerohydrolase RPE65 c)
- rpe65a (retinoid isomerohydrolase RPE65 a)
- bco2a (beta-carotene oxygenase 2a)
